# Increased resting energy expenditure

Organism: Homo sapiens
Source: Human Phenotype Ontology gene annotations

An increase in the number of calories used per unit time.

Genes with this phenotype in their diseases (1):
- SIM1 (SIM bHLH transcription factor 1): Obesity due to SIM1 deficiency (ORPHA:369873)

Identifier: HP:0012339
Parent terms: is a Abnormal energy expenditure
